# Bisphosphonate-Associated Osteonecrosis of the Jaw

Organism: Rattus norvegicus
Source: Rat Genome Database disease ontology annotations
Evidence codes: ISO sequence orthology

Necrotic jaws or other maxillofacial skeleton necrosis associated with bisphosphonate use (see BISPHOSPHONATES). Injury, dental procedures, and trauma can trigger the necrotic process.

Genes annotated directly (1):
- Col1a1 (collagen type I alpha 1 chain): treatment, ISO PMID:21396799

Identifier: DOID:9002130
Synonyms: Bisphosphonate Associated Osteonecrosis; Bisphosphonate Associated Osteonecrosis of the Jaws; Bisphosphonate Induced Osteonecrosis of the Jaw; Bisphosphonate Induced Osteonecrosis of the Jaws; Bisphosphonate Osteonecrosis; Bisphosphonate Related Osteonecrosis of the Jaw
Parent terms: is a osteonecrosis; is a Jaw Diseases
